Organism: Homo sapiens
Source: Harmonizome dataset Pathway Commons Protein-Protein Interactions
Set type: interacting protein
Association: protein-protein associations from low-throughput or high-throughput protein-protein interaction data
Measurement: association by data aggregation

Genes (7):
- SPINT1 (serine peptidase inhibitor, Kunitz type 1)
- F2 (coagulation factor II, thrombin)
- KLKB1 (kallikrein B1)
- SPINT2 (serine peptidase inhibitor, Kunitz type 2)
- MET (MET proto-oncogene, receptor tyrosine kinase)
- HGF (hepatocyte growth factor)
- HNF1A (HNF1 homeobox A)

Gene set: HGFAC
HGF activator. This gene encodes a member of the peptidase S1 protein family. The encoded protein is first synthesized as an inactive single-chain precursor before being activated to a heterodimeric form by endoproteolytic processing. It acts as serine protease that converts hepatocyte growth factor to the active form. Alternative splicing results in multiple transcript variants. [provided by RefSeq, Jul 2014] (NCBI Entrez Gene Database, 3083)
Link: http://www.ncbi.nlm.nih.gov/gene/3083
